Organism: Rattus norvegicus
Source: Gene Ontology annotations
Aspect: molecular function
Evidence codes: IBA biological aspect of ancestor; IDA direct assay; IEA electronic annotation; ISO sequence orthology; ISS sequence or structural similarity

Genes annotated directly (1):
- Dut (deoxyuridine triphosphatase): enables, IDA PMID:1315924; IDA PMID:3032103; IEA; ISS; 2 more

GO term: dUTP diphosphatase activity
Catalysis of the reaction: dUTP + H2O = dUMP + H+ + diphosphate.
Identifier: GO:0004170
Synonyms: dUTP pyrophosphatase activity
Parent terms: is a nucleoside triphosphate diphosphatase activity
